fewer glutamatergic neurons
Caenorhabditis elegans, WormBase phenotype annotations

Animals exhibit fewer glutamatergic neurons compared to control animals.

Identifier: WBPhenotype:0002511
Parent terms: is a fewer neurons

Genes whose perturbation gives this phenotype (3):
- twk-4 (Potassium channel domain-containing protein): (allele) WBPaper00060912
- sym-2 (RNA-binding protein sym-2;RRM domain-containing protein): (allele) WBPaper00060912
- ref-2 (Zinc finger transcription factor ref-2): (allele) WBPaper00053165
